# SIK3 (SIK family kinase 3)

Organism: Homo sapiens
Source: KEA3, prePPI library
Content: binding partners predicted by PrePPI

Interacting proteins (358):
AAK1, ABI1, ABL1, ABL2, ABTB2, AKT1, AKT2, AKT3, ANKAR, ANKRD17, ANKRD28, ANKRD6, APP, ARAF, ASAP1, ATM, AURKA, BLK, BMPR2, BMX, BRAF, BRD4, BUB1, CAB39, CAMK1,
CAMK1D, CAMK2A, CAMK2B, CAMK2D, CAMK2G, CAMKK1, CAMKK2, CASK, CCNA2, CCND1, CCND3, CCNK, CCNT1, CDK1, CDK10, CDK11A, CDK11B, CDK13, CDK14, CDK15, CDK17, CDK18, CDK2, CDK4, CDK5,
CDK5R1, CDK6, CDK7, CDK8, CDK9, CDKL2, CDKL5, CDKN2A, CHEK1, CHUK, CILK1, CIT, CLK2, CLK3, CLK4, CRTC2, CSK, CSNK1A1, CSNK1D, CSNK1E, CSNK1G2, CSNK2A1, CSNK2A2, CSNK2A3, CTNNB1,
DAPK1, DAPK2, DAPK3, DCLK2, DDR1, DMPK, DSTYK, DYRK1A, DYRK1B, EGFR, EIF2AK2, EIF2AK3, ELAVL1, EP300, EPHA10, EPHA3, EPHB2, ERBB2, ERN2, ESR1, FEM1A, FEM1C, FES, FGFR1, FGFR2,
FLT1, FRK, FYN, GAK, GNA12, GNAI2, GNAS, GNB1, GOLGA4, GRB2, GRK2, GRK5, GRK6, GSK3A, GSK3B, HDAC4, HDAC5, HIPK1, HIPK2, HIPK3, HSPA4, IGF1R, IKBKB, IKBKE, ILK,
INSR, IRAK1, IRAK3, ITK, JAK1, JAK2, JAK3, KALRN, KDM4B, KIDINS220, KIT, KSR1, KSR2, LATS1, LATS2, LIMK1, LIMK2, LMTK1, LRRK1, LRRK2, LTK, LYN, MACF1, MAP2K1, MAP2K2,
MAP2K3, MAP2K4, MAP2K5, MAP2K7, MAP3K1, MAP3K10, MAP3K11, MAP3K12, MAP3K13, MAP3K14, MAP3K2, MAP3K20, MAP3K3, MAP3K4, MAP3K5, MAP3K7, MAP3K8, MAP3K9, MAP4K1, MAP4K2, MAP4K3, MAP4K5, MAPK1, MAPK14, MAPK15,
MAPK3, MAPK4, MAPK6, MAPK8, MAPK8IP3, MAPKAPK2, MAPKAPK5, MARK2, MARK3, MARK4, MAST1, MAST2, MAST3, MASTL, MATK, MELK, MIB1, MKNK1, MKNK2, MYLK, MYLK2, NEK10, NEK11, NEK3, NEK4,
NEK6, NEK8, NEK9, NFKB1, NLK, NOTCH1, NOTCH2, NRK, OBSCN, OXSR1, PAK1, PAK2, PAK4, PDGFRB, PDPK1, PEAK1, PHIP, PHKG1, PHKG2, PIK3R4, PIM1, PKN1, PKN2, PKN3, PLK1,
PLK2, PLK3, PLK5, PLS3, PPFIA1, PPP1R12A, PPP1R12B, PPP2R2A, PPP3CA, PPP3CC, PRKAA1, PRKAA2, PRKAB1, PRKACA, PRKACB, PRKACG, PRKAG2, PRKAR1B, PRKAR2A, PRKAR2B, PRKCA, PRKCB, PRKCD, PRKCE, PRKCH,
PRKCI, PRKCQ, PRKCZ, PRKD1, PRKD2, PRKG1, PRKG2, PRKX, PRP4K, PSKH1, PSKH2, PTK2, PTK2B, PTPN11, PXK, RAF1, RET, RHOA, RIPK1, RIPK2, RIPK3, ROCK1, ROCK2, ROR1, RPL27A,
RPS6KA1, RPS6KA2, RPS6KA3, RPS6KA4, RPS6KA5, RPS6KA6, RPS6KB1, RPS6KB2, RYK, SBK2, SCYL2, SFN, SGK1, SGK2, SGK3, SIK1, SIK2, SLK, SMAD2, SMAD3, SNRK, SOCS1, SOCS3, SPEG, SPTAN1,
SRC, SRPK1, SRPK2, STAT1, STAT3, STAT5A, STK10, STK11, STK17A, STK24, STK25, STK26, STK3, STK32C, STK35, STK38, STK38L, STK4, STK40, STRAP, SYK, TAB2, TAOK1, TAOK2, TAOK3,
TBCK, TEC, TESK1, TEX14, TGFBR1, TGFBR2, TLK1, TLK2, TNK2, TNNI3K, TRAF1, TRAF6, TRIB1, TRIB3, TRIP6, TTBK1, TTBK2, TYK2, UHMK1, ULK1, ULK2, VRK3, WDR11, WEE1, WNK1,
WNK2, WNK3, YWHAB, YWHAE, YWHAG, YWHAH, YWHAQ, YWHAZ
